microRNA set: TRIM40
Species: Homo sapiens
Database: miEAA, miRTarBase mature

microRNAs (1):
hsa-miR-335-5p
